Organism: Homo sapiens
Source: KEA3, mentha library
Content: binding partners from mentha

Interacting proteins (5):
FSHR, HSP90AA1, HSP90AB1, IKBKG, NEDD4

Kinase: GRK4 (G protein-coupled receptor kinase 4)
